GO term: regulation of cell communication
Species: Xenopus tropicalis
Database: Gene Ontology annotations
Description: Any process that modulates the frequency, rate or extent of cell communication. Cell communication is the process that mediates interactions between a cell and its surroundings. Encompasses interactions such as signaling or attachment between one cell and another cell, between a cell and an extracellular matrix, or between a cell and any other aspect of its environment.
Identifier: GO:0010646
Parent terms: is a regulation of cellular process
Regulates: regulates cell communication
Child terms with annotated genes: regulation of signal transduction (1037); positive regulation of cell communication (377); negative regulation of cell communication (356); regulation of hormone secretion (23); regulation of transmission of nerve impulse (2); regulation of trans-synaptic signaling (134)
Aspect: biological process
Further genes annotated only to more specific terms: 1179
Evidence codes: IEA electronic annotation

Genes annotated directly: acts upstream of or within, IEA (10):
gsg1, itsn1, plk3, rptor, gsg1l2, gsg1l2l, neurl1, bmp4, nedd4, plk2
